calcinosis
Homo sapiens, Alliance of Genome Resources disease annotations

A calcium metabolism disease that is the result of the formation of calcium deposits in any soft tissue.

Identifier: DOID:182
Synonyms: calcinoses; Microcalcification; Microcalcifications; Microcalcinoses; Microcalcinosis; pathologically calcified structure
Parent terms: is a calcium metabolism disease
Child terms with annotated genes: CREST syndrome (2); basal ganglia calcification (19); normophosphatemic familial tumoral calcinosis (2); hyperphosphatemic familial tumoral calcinosis (4); hereditary arterial and articular multiple calcification syndrome (11); Greenberg dysplasia (1); pulmonary alveolar microlithiasis (1); nephrocalcinosis (9); diffuse idiopathic skeletal hyperostosis (1); Pseudo-TORCH Syndrome (1); Calcification of Aortic Valve (3); Vascular Calcification (2)
Evidence codes: IAGP association of genotype and phenotype; IDA direct assay; IEA electronic annotation; IEP expression pattern

Associated genes (28):
- AGER (advanced glycosylation end-product specific receptor): marker, IEP PMID:21643645
- ALPG (alkaline phosphatase, germ cell): implicated via orthology, IEA based on PHO8 (Sce)
- ALPI (alkaline phosphatase, intestinal): implicated via orthology, IEA based on PHO8 (Sce)
- ALPL (alkaline phosphatase, biomineralization associated): implicated via orthology, IEA based on PHO8 (Sce)
- ALPP (alkaline phosphatase, placental): implicated via orthology, IEA based on PHO8 (Sce)
- BGLAP (bone gamma-carboxyglutamate protein): marker, IEP PMID:18422975; IEP PMID:20197689
- BMP4 (bone morphogenetic protein 4): marker, IEP PMID:18422975
- CD40 (CD40 molecule): marker, IEP PMID:16494885
- CD40LG (CD40 ligand): marker, IEP PMID:16494885
- CTNNB1 (catenin beta 1): marker, IEP PMID:18422975
- ENPP1 (ectonucleotide pyrophosphatase/phosphodiesterase 1): implicated, IAGP
- ERBB2 (erb-b2 receptor tyrosine kinase 2): marker, IEP PMID:18256879
- FGF23 (fibroblast growth factor 23): marker via orthology, IEA based on Fgf23 (Rno)
- GPX1 (glutathione peroxidase 1): implicated, IAGP PMID:17825092
- GPX3 (glutathione peroxidase 3): marker via orthology, IEA based on Gpx3 (Rno)
- MGP (matrix Gla protein): implicated, IDA PMID:15045141
- MIR133B (microRNA 133b): marker via orthology, IEA based on Mir133b (Rno)
- MIR155 (microRNA 155): marker via orthology, IEA based on Mir155 (Rno)
- MTHFR (methylenetetrahydrofolate reductase): implicated, IAGP PMID:21394321
- PLA2G7 (phospholipase A2 group VII): implicated, IAGP PMID:22340269
- PTH (parathyroid hormone): marker via orthology, IEA based on Pth (Rno) | implicated via orthology, IEA based on Pth (Rno)
- RUNX2 (RUNX family transcription factor 2): marker via orthology, IEA based on Runx2 (Rno)
- SMARCA4 (SWI/SNF related BAF chromatin remodeling complex subunit ATPase 4): marker via orthology, IEA based on Smarca4 (Rno)
- SNORD118 (small nucleolar RNA, C/D box 118): implicated, IAGP
- SPARC (secreted protein acidic and cysteine rich): marker, IEP PMID:18422975
- SPINK1 (serine peptidase inhibitor Kazal type 1): implicated, IAGP
- SPP1 (secreted phosphoprotein 1): marker via orthology, IEA based on Spp1 (Rno) | marker, IEP PMID:18422975
- TAGLN (transgelin): marker via orthology, IEA based on Tagln (Rno)

Further genes annotated to more specific terms (50):
- RNASEH2A (ribonuclease H2 subunit A)
- FBN1 (fibrillin 1)
- TNFRSF11B (TNF receptor superfamily member 11b)
- GSN (gelsolin)
- JAM2 (junctional adhesion molecule 2)
- CENPC (centromere protein C)
- SLC29A1 (solute carrier family 29 member 1 (Augustine blood group))
- IFIH1 (interferon induced with helicase C domain 1)
- NOTCH1 (notch receptor 1)
- BRD4 (bromodomain containing 4)
- XPR1 (xenotropic and polytropic retrovirus receptor 1)
- VKORC1 (vitamin K epoxide reductase complex subunit 1)
- IL6 (interleukin 6)
- OCLN (occludin)
- SLC34A2 (solute carrier family 34 member 2)
- CLCN3 (Cl-/H+ antiporter 3)
- SAMHD1 (SAM and HD domain containing deoxynucleoside triphosphate triphosphohydrolase 1)
- SOD2 (superoxide dismutase 2)
- PHACTR1 (phosphatase and actin regulator 1)
- SOD1 (superoxide dismutase 1)
- GALNT3 (polypeptide N-acetylgalactosaminyltransferase 3)
- LBR (lamin B receptor)
- NT5E (5'-nucleotidase ecto)
- GOLGB1 (golgin B1)
- KL (klotho)
- ABCC6 (ATP binding cassette subfamily C member 6)
- RRP12 (ribosomal RNA processing 12 homolog)
- SLC20A2 (solute carrier family 20 member 2)
- SAMD9 (sterile alpha motif domain containing 9)
- RNASEH2C (ribonuclease H2 subunit C)
- FAM20A (FAM20A golgi associated secretory pathway pseudokinase)
- RNU7-1 (RNA, U7 small nuclear 1)
- ISG15 (ISG15 ubiquitin like modifier)
- PIK3R1 (phosphoinositide-3-kinase regulatory subunit 1)
- LSM11 (LSM11, U7 small nuclear RNA associated)
- MYORG (myogenesis regulating glycosidase)
- ADAR (adenosine deaminase RNA specific)
- PDGFRB (platelet derived growth factor receptor beta)
- NAA60 (N-alpha-acetyltransferase 60, NatF catalytic subunit)
- AMMECR1 (AMMECR nuclear protein 1)
- SAMD9L (sterile alpha motif domain containing 9 like)
- POLG2 (DNA polymerase gamma 2, accessory subunit)
- AGT (angiotensinogen)
- CMPK2 (cytidine/uridine monophosphate kinase 2)
- TREX1 (three prime repair exonuclease 1)
- CLCN5 (Cl-/H+ antiporter 5)
- CLCN4 (Cl-/H+ antiporter 4)
- RNASEH2B (ribonuclease H2 subunit B)
- ATP5F1D (ATP synthase F1 subunit delta)
- PDGFB (platelet derived growth factor subunit B)
